Organism: Homo sapiens
Source: DISEASES (Jensen lab), knowledge channel; confidence from 1 to 5

Genes annotated directly: confidence 5, MedlinePlus | confidence 4, UniProtKB-KW (42):
- CCDC39 (coiled-coil domain 39 molecular ruler complex subunit)
- CCDC40 (coiled-coil domain 40 molecular ruler complex subunit)
- CCNO (cyclin O)
- CFAP298 (cilia and flagella associated protein 298)
- CFAP300 (cilia and flagella associated protein 300)
- CFAP74 (cilia and flagella associated protein 74)
- DAW1 (dynein assembly factor with WD repeats 1)
- DNAAF1 (dynein axonemal assembly factor 1)
- DNAAF2 (dynein axonemal assembly factor 2)
- DNAAF3 (dynein axonemal assembly factor 3)
- DNAAF4 (dynein axonemal assembly factor 4)
- DNAAF5 (dynein axonemal assembly factor 5)
- DNAAF6 (dynein axonemal assembly factor 6)
- DNAH1 (dynein axonemal heavy chain 1)
- DNAH11 (dynein axonemal heavy chain 11)
- DNAH5 (dynein axonemal heavy chain 5)
- DNAH7 (dynein axonemal heavy chain 7)
- DNAH9 (dynein axonemal heavy chain 9)
- DNAI1 (dynein axonemal intermediate chain 1)
- DNAI2 (dynein axonemal intermediate chain 2)
- DNAJB13 (DnaJ heat shock protein family (Hsp40) member B13)
- DNAL1 (dynein axonemal light chain 1)
- DRC1 (dynein regulatory complex subunit 1)
- DRC2 (dynein regulatory complex subunit 2)
- DRC4 (dynein regulatory complex subunit 4)
- FOXJ1 (forkhead box J1)
- GAS2L2 (growth arrest specific 2 like 2)
- HYDIN (HYDIN axonemal central pair apparatus protein)
- LRRC56 (leucine rich repeat containing 56)
- MCIDAS (multiciliate differentiation and DNA synthesis associated cell cycle protein)
- NEK10 (NIMA related kinase 10)
- NME5 (NME/NM23 family member 5)
- NME8 (NME/NM23 family member 8)
- RSPH1 (radial spoke head component 1)
- RSPH3 (radial spoke head 3)
- RSPH4A (radial spoke head component 4A)
- RSPH9 (radial spoke head component 9)
- SPAG1 (sperm associated antigen 1)
- STK36 (serine/threonine kinase 36)
- TP73 (tumor protein p73)
- TTC12 (tetratricopeptide repeat domain 12)
- ZMYND10 (zinc finger MYND-type containing 10)

Genes annotated directly: confidence 4, UniProtKB-KW (9):
- BRWD1 (bromodomain and WD repeat domain containing 1)
- CENPF (centromere protein F)
- CLXN (calaxin)
- DNAAF11 (dynein axonemal assembly factor 11)
- DNAAF19 (dynein axonemal assembly factor 19)
- ODAD1 (outer dynein arm docking complex subunit 1)
- ODAD2 (outer dynein arm docking complex subunit 2)
- ODAD3 (outer dynein arm docking complex subunit 3)
- ODAD4 (outer dynein arm docking complex subunit 4)

Genes annotated directly: confidence 5, MedlinePlus (10):
CFAP221, CFAP54, CFAP57, DNAH10, IFT74, KIAA0586, OFD1, RPGR, SPEF2, TUBB4B

Term: primary ciliary dyskinesia
A ciliopathy that is characterized by impaired function of the cilia lining the respiratory tract (lower and upper, sinuses, Eustachian tube, middle ear) and fallopian tube.
Identifier: DOID:9562
Synonyms: immotile ciliary syndrome
Parent terms: is a Ciliary Motility Disorders
